Congenital clubfoot
Homo sapiens, Enrichr library DisGeNET

Set type: genes associated with a disease
Resource: https://www.disgenet.org

Genes (197):
CRLF1 AP4E1 NDE1 ADGRG6 TPM1 NSD2 MFSD2A PEX26 EVC2 CTBP1 HOXC12 PSMB8 JPH1 ZNF664 CHRM3 ARHGAP31 HOXD10 DPYS STAC3 TRIM2 ITGA8 SBF2 COL6A3 PEX2 MCTP2
HPGD HSPG2 GRIP1 KY KAT6B CFLAR PLOD2 KDM5C RYR1 TNNI2 WDR73 CC2D2A DARS2 OTUD6B RET TRPV4 GPC3 GAN B3GALT6 RAB3GAP2 EZH2 MAP3K7 SHROOM4 COL6A1 ZSWIM6
SH3PXD2B APAF1 CHRNG BRPF1 TCIRG1 GPC4 C12orf57 TCTN2 BMPR1B MTHFR NEK8 SCARF2 GLI3 WNT7A PLEKHG5 TGFBR2 CCBE1 EIF4A3 LIMS2 SNX14 DOK7 ORC1 FLNB TGDS GPX4
FOXG1 RAPSN HOXC@ ZFYVE27 HOXA9 HOXD12 BICD2 REV3L COL6A2 RECQL4 PTRH2 MYMK DCHS1 ATRX FKBP8 SLC25A19 CHST14 MUSK SATB2 GDAP1 EIF2S3 TPM2 B3GAT3 AMER1 KDM6A
HOXD13 NALCN MYH8 HSD17B4 IGHMBP2 BLTP1 PEX1 CAND2 FGFRL1 HRAS SLCO2A1 NEK9 BCL2 GNPTAB SOX9 RBM10 HSPB1 ATP6V0A2 PITX1 COL2A1 PI4KA FAT4 COL5A1 SMARCA2 SLC26A2
DST TH DES LIFR SMS LMX1B FGD4 PLOD1 CTDP1 FRAS1 FBXO7 AP4M1 SMOC1 L1CAM H1-4 TRAIP ERCC5 CANT1 CHMP1A EVC HBA2 MYH3 NELFA COL1A1 MEGF8
ZNF148 PLOD3 B9D1 FLNA SKI OFD1 NCOR2 BMPER SETBP1 CHST3 FUZ LETM1 RIPPLY2 MTMR2 DSE ZNF592 ORC6 PIEZO2 TBX15 FKBP10 ATP6V1E1 CRIPT HOXC11 TBX4 MEGF10
GDF5 SAMD9 IFIH1 PLXND1 VANGL1 PAX2 ALDH18A1 LGI4 CASP10 AP4S1 CPLX1 COL3A1 IRF6 GSC SF3B4 COG1 GCH1 TNNT3 HBA1 SLC6A9 ALG3 PEX5
